Organism: Arabidopsis thaliana
Source: Gene Ontology annotations
Aspect: molecular function
Evidence codes: IDA direct assay

Genes annotated directly (1):
- AT5G57840 (HXXXD-type acyl-transferase family protein): enables, IDA PMID:38558472

GO term: fatty-acyl-ethyl-ester synthase activity
Catalysis of the reaction: a long-chain-acyl ethyl ester + H2O = a long-chain carboxylic acid + ethanol.
Identifier: GO:0030339
Synonyms: fatty-acyl ethyl ester synthase
Parent terms: is a carboxylic ester hydrolase activity
